microRNA set: GO0090305 nucleic acid phosphodiester bond hydrolysis
Species: Mus musculus
Database: miEAA, miRWalk GO mature

microRNAs (4):
- mmu-miR-133a-3p
- mmu-miR-181a-5p
- mmu-miR-1a-3p
- mmu-miR-206-3p
